PMC2801177__F3
Homo sapiens, Harmonizome dataset PFOCR Pathway Figure Associations 2023

Subnetworks of select putative DEP-regulated gene transcripts show an enrichment of inflammatory response (Pathway Figure Optical Character Recognition, )

Study: PMC2801177
Link: https://pfocr.wikipathways.org/figures/PMC2801177__F3.html
Set type: pathway

Genes (43):
APPL1 KRAS HBEGF PRKAR1A HMGCS1 CFTR SCARB2 MCHR2 PITPNB GRSF1 SNN RGS5 XDH DUSP5 EPS8 SOX6 AMPH CP ARHGAP5 TACC1 GNG13 CNR1 ADCY6 ROCK1 WIPF1
CXCR4 RBM7 VPS35 NTN4 ATP8A2 PROS1 CCL25 PITX2 CAMK2N1 CUL4A SOCS6 CD40LG MITF PDPN TNF TMEM109 LRAT GNG12
